T follicular helper cell differentiation
Danio rerio, Gene Ontology annotations

The process in which a relatively unspecialized T cell acquires specialized features of a mature T follicular helper cell.

Identifier: GO:0061470
Synonyms: T-helper follicular cell differentiation
Parent terms: is a T-helper cell differentiation; is a exhausted T cell differentiation
Aspect: biological process
Evidence codes: ISS sequence or structural similarity

Genes annotated directly (1):
- gpr183a (G protein-coupled receptor 183a): involved in, ISS
